# ZFY (zinc finger protein Y-linked)

Organism: Homo sapiens
Source: ChEA3 tissue library, brain
Content: genes co-expressed with the factor in samples of this tissue

Co-expressed genes (300):
RP11-332E19.1, MTND4LP1, TMEM161BP1, PRAMEF6, RP11-196D18.2, USP34, ADAM5, KLKB1, RP11-124G5.2, PRR25, VPS35, CALU, PPIAP20, BNC2, SEPTIN7, TM4SF18, USP9Y, TUT7, RP11-585F1.6, SPINK4, SRPRB, CAMK2D, TXLNGY, RP11-572P18.1, DDX3Y,
AP000620.1, PCMTD1, CALD1, DMXL1, RIN2, ZNF805, EIF4E, PKD1L1, RP11-386G11.11, C18orf54, RNF152, RPL26P35, ARL6IP1, MFAP3, TEX14, PPP6R3, FRYL, DLD, FAM13C, RP11-463D19.2, UTY, RPS4Y1, CALM2, CRYZ, FAM171B,
RP11-508N22.9, ROCK1, SOX6, CAPZA2, ZNF638, EXOSC3P2, LAPTM4BP2, SEPTIN4, RP11-573M3.3, METTL15P1, FBXO4, XKRYP6, HECTD1, OPA1, RP11-731D1.1, MTATP6P27, RP11-41L14.1, RHEBL1, TMEM41B, RAB21, CTB-164L20.1, PPP1R12A, SLC35F1, HSPE1-MOB4, OR9K1P,
FNIP1, UGT1A6, SAR1A, ETV5, RASGRF2, RC3H2, ERBB4, TAB2, RP11-426K3.1, PTEN, RP11-416K24.1, TFPI, ZHX1, KLHL4, MED21, PPP1R9A, CDH6, CCNG1, KDM5D, ANO5, HEATR5A, GFM1, AC007395.4, SESN3, RAP2B,
TMEM33, DST, CSNK1A1, MARK2P4, SUB1, RP11-98L12.2, ZMYM2, DDX4, POLR2K, TRMT61B, GPBP1, CHTOP, NUP43, PPIAP7, ORC3, CAPS2, THUMPD1, ZNF460, UBA3, TAOK1, HNMT, CDK1, HAPSTR1, C6orf62, LDHB,
ERGIC2, ARHGAP5, PFKFB2, MTCO2P27, C10orf88, IL33, RP11-210K20.6, RPS21P8, FAR1, RP11-530A18.1, CHD9, MATR3, DAB2, ANKRD10, RBBP4P1, PGM3, PTPN14, POLR2B, RNF217, SLC18B1, MED12L, GSTA9P, ATM, PRKD3, LPP,
ANLN, CAPZA1, DCUN1D4, OGT, CCND2, ZNF37A, PTPN4, TLK1, BEND3P3, EIF1AY, ENAH, STARP1, ELMOD2, SLC23A3, IVNS1ABP, OXR1, ENPP7P1, BNIP3L, ARID2, SEC22B, SLC15A2, IGHV1OR15-6, HIF1A, DPP8, BMP2,
TRIM55, NR3C1, WDR47, CACNB2, PLEKHG7, QKI, SRGAP2C, TCERG1, STRN3, RALGAPA1, HSPA8, TBK1, ATP2C1, AASDHPPT, RPL7L1P4, CD164, DMTF1, KIF20B, ZBTB20, VMA21, OR4C14P, CLN5, RGPD6, TASOR, SLC35F5,
NBPF10, C10orf55, OGA, ITPRID2, MORF4L1, FNBP1L, RP11-157L3.11, PPIAP10, LARS1, PTPRZ1, RUBCN, PPT1, RB1CC1, SECISBP2L, BAG4, CDC42BPA, CEP70, FPGT, EMC2, BIRC6, PCM1, HOPX, TSC22D2, IL6ST, PPIP5K2,
UHRF2P1, PPP1CB, YTHDC2, RP11-526A4.1, LYST, ITGB8, ZFYVE16, NAPG, FABP7, ERBIN, SACS, CEP192, HSD17B7, TBC1D8, CHP1, MMP16, ECT2, PCDH11Y, CLASP2, WDFY3, AXL, PUS7L, C3orf70, MAP3K2, ATP5PFP1,
PAFAH1B2, PSMA2, SEC22A, CTD-2301A4.3, ASCC1, DIP2B, ADD3, SNX13, DDX6, PAN3, API5, ZNF292, KIF5B, PDS5B, OPN1SW, MTPAP, AC114812.10, LDHAL6CP, YPEL5, CCDC28A, CENPF, ST6GALNAC5, CHD1, GSAP, NEK1,
PIK3C3, XRCC4, MTND4P1, EEF1E1P1, MIPEPP2, ARAP2, RIF1, RP4-687K1.2, MACF1, PDP1, NSD3, APPBP2, MAN2A1, PRKCA, SHC4, OFD1P5Y, SUMO2P2, OPHN1, SOS2, COLGALT1, ACSL3, MAP1B, RBM15, JMJD1C, PTPRG
